plasma lipoprotein particle clearance
Homo sapiens, Gene Ontology annotations

The process in which a lipoprotein particle is removed from the blood via receptor-mediated endocytosis and its constituent parts degraded.

Identifier: GO:0034381
Synonyms: lipoprotein particle clearance
Parent terms: is a multicellular organismal process; part of regulation of plasma lipoprotein particle levels
Child terms with annotated genes: low-density lipoprotein particle clearance (14); high-density lipoprotein particle clearance (7); very-low-density lipoprotein particle clearance (5); triglyceride-rich lipoprotein particle clearance (5); oxidised low-density lipoprotein particle clearance (1)
Aspect: biological process
Evidence codes: IBA biological aspect of ancestor; IEA electronic annotation; ISS sequence or structural similarity; TAS traceable author statement

Genes annotated directly (4):
- LDLR (low density lipoprotein receptor): involved in, TAS PMID:20005821; ISS (occurs in astrocyte); IEA
- MSR1 (macrophage scavenger receptor 1): involved in, IBA; IEA; ISS PMID:12376530
- SCARB1 (scavenger receptor class B member 1): involved in, IBA
- CD36 (CD36 molecule (CD36 blood group)): involved in, IEA; ISS PMID:12376530

Further genes annotated to more specific terms (22):
ADIPOQ, APOA1, APOA2, APOA5, APOB, APOC1, APOC2, APOC3, APOE, APOM, CES3, DGAT2, EHD1, HMOX1, LDLRAP1, LIPA, LIPC, LPL, NCEH1, SOAT1, SOAT2, VLDLR
